Organism: Homo sapiens
Source: miEAA, miRTarBase mature

microRNAs (1):
- hsa-miR-21-5p

microRNA set: CCT6P1
